Organism: Homo sapiens
Source: Harmonizome dataset GWASdb SNP-Disease Associations
Set type: disease
Association: gene-disease associations by manual GWAS curation
Measurement: genetic association by data aggregation from genome-wide association and other genetic association studies

Genes (1638):
CFAP251, ACKR1, HYDIN, TMPRSS6, ARHGEF3, NPRL3, GGT1, HFE, JMJD1C, CCND3, FAM234A, LUC7L, CARMIL1, SLC22A12, NRXN2, RCL1, CR1, DMGDH, SH2B3, USP49, CCDC162P, PSMD13, DNM3, SLC2A9, TNFRSF13B,
FRS3, ARK2N, CIMAP1B, PIEZO1, MED20, G6PD, TMCC2, SLC17A1, SELENBP1, HK1, SPECC1, SYCE2, GMPR, GCDH, PRKCE, IFI16, SLC17A2, TRIM38, CALR, BHMT, MYB, PPCDC, ERG, TAOK1, HBS1L,
ATXN2, TFRC, PRICKLE4, ABO, GP1BA, LOC145837, ZFPM2, ITGA4, FARSA, MARCHF8, IRF8, TFR2, PROCR, F7, H4C2, OR10Z1, THRB, FAR2, RAD23A, F2R, NCAPH2, SPTA1, CFAP45, EPO, MPST,
PRKAG2, LIPC, TST, SLFN14, SCGN, PSMD3, TRAF4, FCRL5, CDKN2A, TNNT3, VSIG8, EHD3, ABCG2, ALDH8A1, ASH1L, GIGYF1, LRRC47, TMEM50A, ERAL1, FAM222B, CCDC144CP, FBXO7, CEP104, ALPL, MACO1,
SCO2, TFEB, SH3GL1, OR6Y1, PTPN11, MYH7B, PNPLA3, GSDMA, FNTB, BAK1, TYMP, CIMIP4, EPS15L1, EDEM2, DOCK8, AP2B1, KNG1, CA1, ABCC4, GRTP1, CHAF1A, PHF12, ATP2B4, MPP1, TPM4,
GCKR, ETV3L, SURF4, ALOX5, UBTF, ANKMY1, GPLD1, SLC17A4, KIRREL1, NAA25, RTBDN, F13A1, CD226, BRF1, CAPN15, MAST1, H2BC1, LMF2, H3C2, RASA2, ACOXL, ANK1, CABLES1, THPO, EXOC3L4,
DAP3, MEF2D, EHMT2, SLC17A3, TRPC4AP, OLFML2B, CBL, HLA-DOA, THADA, ITPK1, IRF1, FCER1A, MSTO2P, TMEM72-AS1, RAD51B, SLC14A2, BRD3, BAZ2A, MAPT-AS1, BYSL, CRHR1, FEN1, NRG4, SHC1, PLCB4,
AKAP10, DFFB, PLS1, MPND, TRIM58, KALRN, PLEC, TIMM23, HECTD4, CDK6, ALDH2, BBS7, HLA-B, UBE2L3, KANSL1, UBXN6, MEF2C, SMOC1, ZAN, PRRC2A, NUTF2, SMIM19, AKIP1, SPPL2C, CPT1B,
GPANK1, AP3D1, DOCK7, PEAR1, SLC20A2, CR1L, NFE2, NAALAD2, RSRP1, P2RY6, PLEKHM1, HBA1, XRN1, DENND4A, BCL11A, CD36, TMEM79, CACNA1C, DUS2, CD1E, DENND2B, SKIC8, SLC4A1, PSMB10, PDIA5,
MOG, TSNAXIP1, NFATC3, ACAD10, BRAP, HCG9, TAL1, OR6N1, ACTL6B, PGS1, SAMM50, RANBP10, ATR, DNASE2, SLC12A4, PRELID3B, MLEC, SBF2, CABP4, MFN2, STXBP6, OBP2B, H1-2, CORO1B, MAPT,
NOS1AP, ACADS, SCAMP2, NTRK1, SCAMP5, CABP2, DHRS13, AFF1, ATP1A2, DDC, ZNF322, CXCL2, RPS6KB2, WDR72, TPM1, MAN2B1, KLHDC7B, SEZ6, WHR1, CHKB, STX1B, EXOSC9, HLA-J, DOT1L, ARHGAP27,
KLF1, MOSPD3, KCTD17, INTS14, DHDDS, TTC24, KIF1B, XPO7, TERT, RPS11, NUP205, ARVCF, PLIN4, ATF6, EDC4, TSBP1, HLA-A, H4C3, NRIP3, LRP2, TCAP, FADS1, RNF145, IKZF1, SETD1A,
FGD5, H2BC5, UBE2E2, COPZ1, BAD, FCRL2, NSF, DSTYK, PLA2G15, FBXL19, RHBDF1, TMEM134, AIM2, ADAMTS13, LINC00578, DPP8, UNC119B, OTUB1, NDUFV1, SESN1, ZBTB7B, FSTL4, UBE2Q2, MED25, SYCE3,
HSD3B7, CADM3, ZFAND4, H2BC6, TRIM10, CEP57L1, METTL21C, DDR2, H2AC1, SENP1, UGT2A3, AK9, TRIM40, ZDHHC19, ARHGEF11, ASCL3, STX4, OR5V1, NCSTN, TRIM15, CETP, CUX2, FIG4, WNT3, FCRL3,
TMEM9B, CNTN2, TTC28, ZNRF3, KIDINS220, RBBP5, RIPOR2, ARMC2, CDH3, PRR3, NCOR2, FBXL20, CDK12, RIT1, YDJC, CACFD1, GFOD2, CD84, IGDCC4, AIP, EPHA6, BAZ1B, ESR2, HAUS1, CNTNAP5,
LOC100130987, GSS, SLC25A37, DOC2GP, ENKD1, FCRL4, TRIM14, ACSS2, MACROD2, SLC39A11, SMG9, ARHGEF17, CCNA2, KCTD13, OR12D3, STKLD1, GPC6, KCNH5, TAF8, HMGN4, MMP26, PTGR1, FBXO24, ADAR, PSORS1C3,
CTF1, LOC284294, VPS13B, SLC24A1, RBFOX1, ZBTB38, PPP1R1B, TIPARP, ADAMTS19, SLC39A9, ST3GAL3, ATP1A4, RPL6, OLAH, H2AC4, FCRLA, RMND5A, PLA2G4A, NUF2, HRG, F10, BCAS3, ADAM12, KCNH1, GABBR2,
BTN3A2, BCL2L1, GK5, BBOF1, GLIS3, ZSCAN23, GSTP1, STARD3, CTNND2, NUDT19, GALP, NRG3, TMEM116, TBX10, HLA-DQA1, KCNJ10, SPIDR, DYNC2H1, ID1, MIR3193, HLA-C, EPHB4, NEIL2, USP22, ANK2,
DSCAM, CCDC81, LRRC71, KCNN3, LOC643339, KRTCAP2, VANGL2, DARS1, MMP25, SV2A, RAB38, KAT8, S100A1, S100A2, A2ML1, ILF2, AGR2, FAM194C, QKI, NPR1, CKS1B, ABCB9, PAX5, MOB3B, PTGS1,
EPHB1, COL4A3, GRXCR1, DPY19L1P1, OR6K3, CSMD1, MREG, PITPNM2, FGGY, VPS41, MARK1, ELMO1, MYO5B, GPR137C, SLC36A1, FCRL1, SLAMF9, CCDC102B, PLA2G6, STAT4, HIGD1C, PSD3, TAS1R1, SLC28A3, PYHIN1,
ABLIM1, CREB5, PACRG, SLC2A12, RETREG2, SYT11, CELF2, TGFA, CBS, DAO, CWC15, ETV3, HGF, GPAT4, MSANTD2, EGFLAM, GNAL, GLCCI1, PMVK, PLCL1, FAM135B, IGSF9, OGDH, SF3B4, SMCP,
PGLYRP3, CDC42BPA, NLRC5, TDRP, SGCZ, PLEKHA7, PRKCH, CD200R1, SLC9A4, SLC24A3, ST8SIA2, AQP4-AS1, OTUD7A, DGKB, CD5L, CLVS1, GLDC, SNHG29, DOCK2, SLC31A1, GALNT2, VRK1, DPP10, SMG6, THSD7B,
RBM20, SLC16A9, RAB7A, LOC100133207, DPYD, GLYR1, PIGM, SORCS3, DHODH, EYS, OR51E2, PPFIBP2, PTGER3, EIF3L, LINGO2, DCC, LRMDA, PDGFC, F5, USH2A, MMP24, TRAPPC8, KSR2, MAEL, ANGPT1,
OR2L13, CSGALNACT2, F12, MARCHF1, PRKG1, MTAP, ALX4, SOX5, ITPR2, PLA2G2C, PPL, MYOF, ZHX2, CDC20, MPL, PRDM16, FOXP2, BANK1, PARD3B, SPRED2, SDHAP3, N4BP2, PIGU, KATNB1, CCDC175,
CAB39L, SLC6A6, PTPRD, CRIM1, FAM184A, UBN1, ZNF423, LOC100287651, TSHZ2, ABCA1, LOC339975, PAIP2B, INTS3, RARB, ITCH, RPS6KA2, IL4I1, MIA2, DYNC1I1, ARHGAP15, SMOC2, SPATS1, DPYSL2, UNC5C, VAV3,
TTC23, RASGEF1A, NEB, ALAD, LOC100507053, PNMA2, SP140L, ZFP64, DNAJC5B, PLCL2, TTK, LVRN, PRKN, ENPP1, PYCR2, LRRC4B, CSMD3, FLJ16171, FRMD6, CELF4, SMARCA2, NUP62, FGD3, LOC339622, HPD,
DAAM2, APOC1, NPAS3, RIN2, TSPAN5, PNOC, TP53TG1, JAKMIP1, PCDH15, EBF1, ABL1, NAALADL2, CDH13, XPO4, KRTAP17-1, FHIT, MICA, MCC, RGS5, ZNF702P, SLC30A8, NFASC, LINC00558, UNC13C, ABCA13,
KCNQ1, FOXJ3, BAALC, MAGI1, SYNE1, ASPDH, NELL1, CNNM1, PACSIN1, RBM47, CAPN9, TRPV4, EHD4, TP53, CARD11, ATF5, TUBGCP6, ZNF365, SLCO3A1, MRAS, BTBD9, ATG4C, CCSER1, GYPC, TMEM121B,
FAF2, GPR137B, CRACD, RGR, COL24A1, CD109, MAD1L1, RELN, ADARB1, SENP3, CDKN1A, TRAPPC6B, GSAP, NGFR, LRCH1, DLC1, DGKH, DLG1, PLXDC2, BSPRY, AGBL1, SLC6A1, CMTM7, NKAIN3, SP140,
KLK11, ABTB2, KRT35, CASC15, PARVB, GRIP1, GUCY1A2, DCP2, CROT, MPPED1, FBXO11, SCARA5, GRB14, ZNF709, PCP4, MYO10, SEZ6L, PKN2, PCCA, ZFYVE9, DOCK9, ZNF525, MAK, GPHB5, TENM2,
PDSS2, OSBPL6, LOC729950, RBFOX2, KIAA0825, CNTN4, TUSC3, NTM, PDE11A, IRF2, MAN1A1, SGMS1, PPP2R2C, KCNIP1, STK24, KCNJ15, MICAL2, SLC35D4, PDZD2, TSG101, CAPSL, CADPS, HLA-DPB1, ARSB, CACNA1I,
MED24, LRP1B, TOR3A, SORBS1, HIVEP2, MIPOL1, NPAS2, NEK11, TBC1D2, GLT1D1, NEGR1, KCNQ3, AVL9, LPP, TMEM120B, NFXL1, LGR6, TEKT5, IGSF10, SLC35F4, PPM1L, BMPR2, VAMP4, ANKRD6, LRRK2,
RALYL, GNB1L, PUM2, CD86, RPH3A, BICC1, CNIH3, EDIL3, EPB41L2, MYO1H, WDR86, SEMA3E, PFN3, FER1L4, MCF2L, BCL7C, CNBD2, RPL22L1, VKORC1, PHF20, ITPA, NFS1, UQCC1, ROMO1, F11,
CPNE1, LNPEP, RBM12, IPO8, GPX2, RALY, VWF, SACK1C, HNF4A, AHCY, ERCC3, PROC, ASIP, RBM39, EIF2S2, EIF6, GPATCH4, TNPO3, ASPM, F13B, SMC1B, CFHR5, SMG7, SNAPC4, ENTPD3,
RGS14, ITGAM, ZBTB41, GGT7, STXBP5, FN3KRP, KCTD10, DNAAF9, MED4, CHMP4B, GOLGB1, CYP2C9, GCK, MAP3K2, SLC34A1, GDF5, CYP27C1, GEN1, NDUFA13, PEX6, ERGIC1, JAK2, SLF2, NSD1, FAM20A,
ERAP1, PYCARD, CFHR4, FUS, CFHR2, ABI3BP, MRPS17, ABCB11, TGM5, NCOA6, KIAA1328, BCKDK, EEF1D, APOBEC3B, CFH, ERGIC3, WNK1, BCAT2, C20orf173, PIGF, EPB41L1, NMRAL1, TF, GRK6, LY86-AS1,
AAR2, ARHGDIB, NDUFV3, GPR161, INTS9, ITGAL, PLA2G4C, TMEM128, CDKAL1, CALHM2, PDCD11, PYGM, RAB23, ITGAX, SSR1, GEMIN4, TLCD3A, BBS2, CERS5, GATAD2A, EBI3, ABCC3, IL33R, VRK3, RNF40,
TMEM156, LRP4, MCPH1, CLRN2, HSD17B12, MBNL1, RABEP1, C1orf115, CARD8, ODF2L, FGD6, BRCA1, RAB5C, RANGAP1, ASTN2, PRCP, LMAN2, USP13, UROS, ARHGEF19, SRCAP, MB21D2, MYO7B, CTSH, CYP2C18,
DCTN5, CBFA2T2, MDGA2, TTC21A, PRR14, ARHGEF28, WWOX, JAKMIP3, MSH3, ENTPD1, SPRYD4, PACSIN2, SURF2, GPN1, CYP2C19, IWS1, TMEM129, ZNF207, CRB1, MRPL14, GAK, ARHGEF15, ZNF512, ASIC2, SMG1,
CKAP5, SEC16A, PCNX2, DLGAP4, UBASH3A, ATG10, ORM1, SPATA31H1, CMAHP, FLNB, FGFR4, CYP4F2, SOCS5, SYN3, CSMD2, KIF24, C4BPB, CDH2, IGFLR1, G6PC2, EPS8L2, AGAP1, ESR1, ABCG1, ANKIB1,
PDE4D, TRHDE, LHPP, TAF1B, UNC5A, CEP250, BLK, DLG2, MYO9B, IRAK2, TAMM41, ASB2, DBN1, ACAP1, LINC02145, ROBO2, THSD4, CTNNA2, GRM7, TAPBPL, RCHY1, TP53INP2, GRIK2, SORCS2, MCOLN2,
MYRIP, QRSL1, APOA5, GSTM3, USF1, DNMT3B, ATP11AUN, KCNT2, LDLRAD4, CDH23, CSF3R, TTC3, FSTL5, CARINH, CYP2C8, EEF1G, ZNF559, MME, ZFYVE19, CRIPT, RDH10, ALDH7A1, IQCB1, TTC7A, CPEB4,
YIPF7, GTF2H1, ACLY, NDRG3, NCAPD2, ERC1, SHLD1, PPFIA2, SPRYD7, LIN52, UQCC5, TMCO4, MTCL2, CDK14, SPTLC2, SLC4A1AP, ADCY10, RAB31, PRPF6, TAX1BP1, YKT6, OR9G1, PRR7, KHNYN, RAMP1,
TYW1, VASP, FBXW8, PRH1-PRR4, NDUFAF2, IQGAP2, LOC400794, EMC8, HAVCR1, NCOA4, POC1B, RNF32, SLC25A16, SPAG4, POLR1A, SPG7, TSEN2, ABHD12, CNPY4, FGF14, CEP89, LPCAT1, IPCEF1, MAN1C1, PKHD1L1,
DNAH14, SNX31, MCTP1, SEC31A, LDHAL6A, KLHL23, P4HA3, CEP63, ATP6V1E2, PCGF5, PRKD1, RORA, TCF7L2, MCM3AP, C21orf91-OT1, STYXL1, ANKS1B, RNASET2, ASRGL1, ZNF583, GRIA4, SRPX, PM20D2, HSPBAP1, WDR35,
EEF1AKMT3, CENATAC, NEURL1, CENPQ, RPA2, ZNF117, LAMB4, PTPN1, TTI2, ZPR1, ADTRP, SLC7A7, ARHGAP44, TNFRSF1A, GABARAPL2, TESK2, ABHD10, PRKCQ, EIF2AK1, ZNF148, PRKAA2, MOV10L1, SH2D3A, MAP3K1, CES1,
NTNG1, CGGBP1, DAB2IP, ALDH9A1, RSU1, RHOQ, TRERF1, BUD13, ALDH1L2, TRA2A, CDKL1, LOC284837, PRTG, LRRC8B, TYMS, C4orf33, MTX3, GPC5, EPB41L4A, SLC13A1, WDR36, IRAG1, ZBTB25, KLB, CMTM8,
SAR1A, NDUFAB1, ATG2B, SMAD1, B4GALT1, EXOSC7, GIPC2, TEP1, SNX29, MEAF6, UEVLD, SPEF2, MATN2, NME7, ESRRG, TSPAN10, SLFN5, PNPLA6, TRPM3, FBLN5, C1QTNF3-AMACR, LEPR, SULT1C5P, OSTF1, TNXB,
ALPK1, STAB2, ZNF536, NMNAT1, HPCAL1, MRPL52, FCRLB, WDR41, SMARCB1, SOCS6, LOC100507616, FAS, GNA12, CD69, ATXN2L, NUP210, LRRC23, LHFPL6, ITGA11, PIGN, FTCDNL1, OSBP2, ULK3, ALPK3, HS3ST2,
LRIG1, ADAMTS18, LOC100129620, ARHGAP18, ZNF333, NFATC1, KDELR3, CRACR2A, HSF2BP, CEP72, DCPS, AHI1-DT, HMGXB3, UBA6, TMF1, RNF14, CRYL1, WLS, MYH15, TSGA10, ZNF607, UFSP2, LOC100133286, NMT2, OSBPL3,
EAF2, IFTAP, BCL2L12, PCGF3, GAS7, ATP6V1G3, EPAS1, TAP2, OCA2, SHC4, CD82, PDGFRL, MAP3K5, CTSS, SNTG2, VAV2, DENND1C, KAZN, TBC1D10A, TMC3, GNPTAB, ANGPT2, GSDMB, RAB2A, CSTPP1,
AKNAD1, MACC1, CHODL, S100B, CPSF2, APTX, STYK1, CNDP2, SGPP2, CHTOP, ANK3, SEC61A2, TOM1, ARMS2, AHRR, UNC13A, CNTNAP2, ULK4, PLPP3, BRWD1, CRCP, MIR100HG, CAMKMT, RASAL1, RAD51,
PCSK6, PRPH2, CIT, DMD, RBM6, LOC645177, ADAM23, PLCG2, GALNS, PEAK1, LDLRAD3, PTBP3, TBCA, UBAP2L, ZNF486, ABR, AGA, TCF7L1, ITGA2, XAB2, C12orf42, DACH1, P2RX7, MEI1, TCP11L1,
TNS1, ASB3, BMPER, TMEM131L, IL1RN, C13orf42, ALDH3A2, VEPH1, MAPK4, GPR158, WDR7, ARMC9, TACR3, DOK6, COL4A2, BEST3, SLIT3, CELF3, NUP35, FOXRED1, KCNMB2, LARGE1, TTLL5, PPA1, POLE4,
UTP6, SPTLC3, ZNF501, ZNF10, SPAG16, RBMS1, TEX2, AKIRIN2, ARB2A, GFM1, RASSF5, BABAM2, CEP128, SPATA13, SRBD1, ADH4, YES1, TECPR1, UNQ6494, CDH4, SLC22A23, MANBA, GAS2, AGBL4, PCNX1,
RALB, PAK6, ME3, CHST14, VIRMA, SMARCA4, C9orf153, NLRC4, SLC30A6, PTPRE, PALLD, TNS3, CHADL, PRKCZ, NAV1, TMTC4, RD3, OTULIN, GRIN2A, ATF3, RABGAP1L, SNF8, TRAF5, NOSTRIN, DAG1,
TEKTL1, LCP1, ZNF473, ABCA10, RNF220, C6orf52, INSC, FYB2, L3MBTL2, SORBS2, MUTYH, KDM4D, AOX2P, DDX18, SLC8A1, DBH, ZNF132, SCHIP1, CCT5, GPX6, SNX7, ZNF471, ZNF91, ITGB5, RIN3,
RGS21, CCDC3, HK2, ZDHHC2, ARHGEF10, DUSP19, FHDC1, LOC100128988, TCF12, ZFP3, ATF2, XYLT1, SHCBP1, FOXN3, SFMBT2, TTC27, HTR1F, ZNF146, DMRT1, NCKAP5, LINC01551, MBNL2, TRPV2, OR52E4, LRRC4C,
CDHR2, MYO3B, SPINT2, LOC339529, CENPO, USP48, CLDN10, PHTF2, COL14A1, CAMTA2, N4BP1, POLR1E, TMEM221, NKAIN2, FRK, EXT2, NLRP2, PPP2R2B, KCNH6, CHID1, NRG1, RACK1, CA10, DNMT3A, MBOAT1,
C12orf60, KHDRBS3, C19orf12, PREX2, MICU1, MDN1, PDE9A, ACP6, ALPK2, THSD7A, PCDH9, LINC00486, ABCA11P, RGS22, CWC22, OTX2-AS1, EIF4E3, RTN4RL1, CRTAC1, AAA1, RPTOR, SNRNP70, TMEM132C, DNHD1, AKAP9,
DIAPH3, LRRC66, DNAAF10, SHISA9, VARS2, LOC339166, NRROS, NME4, LAMA2, KCNQ5, FANCA, ARHGEF18, SMARCA5, PPAT, IFI44L, GPX5, NHERF1, ZNF652, VSTM2L, GFRA1, MECOM, ACTR3, TYR, C8A, SERGEF,
PRMT8, PLCB1, EFCAB11, TNFRSF18, SULT1C4, DIRC3, FAM162A, CCDC25, NAV2, TREML2, FAM221A, TASOR, SLC29A1, CPQ, RETREG1, FOXP1, TCP11L2, SPATC1, CDCA7L, COX7B2, CASP3, SUN1, TACR1, PHACTR2, PTPRN2,
DAB1, CHMP2B, TNRC18, BRD2, RGSL1, C10orf90, PKHD1, ACVR1B, ZNF668, NPC1L1, DLGAP1, PLEKHD1, EPHA4, HMOX2, AOX1, SOX2-OT, WDFY4, MAP3K3, PREP, C9orf72, FGF1, NUP93, RAB10, LINC02389, KAT6B,
TBC1D22A, ADGRA2, TBC1D15, IGF2BP3, MTHFD1, TAFA5, CDH11, LBP, MAML2, NBEA, FGD4, DDAH1, CATSPERD, ACTN4, POLR1D, CPA6, MPPED2, CTIF, NAT9, PRUNE2, CLSTN2, TNIK, HS6ST3, TMCC1, TMPRSS4,
RBFOX3, KCNB2, MEGF11, WNT7A, ERC2, CSF1R, CARM1, RNF181, OTOG, TRPM8, AKAP6, ZNF582, APBB2, LOC100128554, NALF1, KYNU, MTPAP, ZNF608, NRIP1, TIMCC, MMP14, CFAP54, ATXN3, OR51B5, RASGRP1,
STPG4, EOGT, AKAP13, EPHA7, C19orf38, MDH1, TNR, GABRB3, NEBL, MYO1D, ACACA, GRK5, RDX

Set: hematopoietic system disease
An immune system disease that has_material_basis_in hematopoietic cells. (Human Disease Ontology, DOID_74)
Link: http://jjwanglab.org/gwasdb/gwasdb2/gwasdb2/go_trait/DOID:74
